Organism: Homo sapiens
Source: miEAA, miRTarBase mature

microRNAs (34):
hsa-let-7a-5p, hsa-let-7b-5p, hsa-miR-154-5p, hsa-miR-16-2-3p, hsa-miR-182-5p, hsa-miR-186-5p, hsa-miR-195-3p, hsa-miR-22-3p, hsa-miR-23a-3p, hsa-miR-29a-3p, hsa-miR-29b-3p, hsa-miR-3064-3p, hsa-miR-30b-5p, hsa-miR-3156-5p, hsa-miR-320a-3p, hsa-miR-330-3p, hsa-miR-338-5p, hsa-miR-3660, hsa-miR-382-3p, hsa-miR-409-5p, hsa-miR-4526, hsa-miR-4698, hsa-miR-4722-3p, hsa-miR-485-3p, hsa-miR-487a-3p,
hsa-miR-500a-5p, hsa-miR-520d-5p, hsa-miR-524-5p, hsa-miR-539-5p, hsa-miR-6719-3p, hsa-miR-6727-3p, hsa-miR-6730-3p, hsa-miR-6747-3p, hsa-miR-92b-3p

microRNA set: RPS4X
